# metal resistance: increased (zinc dichloride)

Organism: Saccharomyces cerevisiae S288C
Source: Saccharomyces Genome Database phenotype annotations

Genes whose perturbation gives this phenotype (2):
- PIF1 (DNA helicase PIF1): null, classical genetics PMID:17630978
- PHO84 (phosphate transporter PHO84): null, classical genetics PMID:12923174

Parent terms: is a metal resistance: increased
